coated vesicle membrane
Homo sapiens, Harmonizome dataset GO Cellular Component Annotations 2015

The lipid bilayer surrounding a coated vesicle. (Gene Ontology, GO_0030662)

Link: http://amigo.geneontology.org/amigo/term/GO:0030662
Set type: cellular component

Genes (85):
- HLA-DPA1 (major histocompatibility complex, class II, DP alpha 1)
- ROR2 (ROR family WNT receptor 2)
- LMAN1 (lectin, mannose binding 1)
- AP1G1 (adaptor related protein complex 1 subunit gamma 1)
- DNAJC5 (DnaJ heat shock protein family (Hsp40) member C5)
- HLA-DRB3 (major histocompatibility complex, class II, DR beta 3)
- GAD1 (glutamate decarboxylase 1)
- APOB (apolipoprotein B)
- FCGR1BP (Fc gamma receptor Ib, pseudogene)
- DENND1A (DENN domain containing 1A)
- SLC18A3 (solute carrier family 18 member A3)
- HLA-DRB1 (major histocompatibility complex, class II, DR beta 1)
- AP2S1 (adaptor related protein complex 2 subunit sigma 1)
- HIP1R (huntingtin interacting protein 1 related)
- CLTA (clathrin light chain A)
- AP2A1 (adaptor related protein complex 2 subunit alpha 1)
- HIP1 (huntingtin interacting protein 1)
- HLA-G (major histocompatibility complex, class I, G)
- HSPA8 (heat shock protein family A (Hsp70) member 8)
- MCFD2 (multiple coagulation factor deficiency 2, ER cargo receptor complex subunit)
- CD74 (CD74 molecule)
- SREBF1 (sterol regulatory element binding transcription factor 1)
- STX17 (syntaxin 17)
- AP3B1 (adaptor related protein complex 3 subunit beta 1)
- GOSR2 (golgi SNAP receptor complex member 2)
- AP1M2 (adaptor related protein complex 1 subunit mu 2)
- FZD2 (frizzled class receptor 2)
- TYRP1 (tyrosinase related protein 1)
- FZD4 (frizzled class receptor 4)
- HLA-DPB1 (major histocompatibility complex, class II, DP beta 1)
- LDLR (low density lipoprotein receptor)
- HLA-E (major histocompatibility complex, class I, E)
- AP3B2 (adaptor related protein complex 3 subunit beta 2)
- VTI1A (vesicle transport through interaction with t-SNAREs 1A)
- CEMIP (cell migration inducing hyaluronidase 1)
- HLA-DQB2 (major histocompatibility complex, class II, DQ beta 2)
- HLA-DQA2 (major histocompatibility complex, class II, DQ alpha 2)
- SEC23A (SEC23 homolog A, COPII component)
- AP1M1 (adaptor related protein complex 1 subunit mu 1)
- AP2M1 (adaptor related protein complex 2 subunit mu 1)
- AP2A2 (adaptor related protein complex 2 subunit alpha 2)
- SEC31A (SEC31 homolog A, COPII component)
- KDELR1 (KDEL endoplasmic reticulum protein retention receptor 1)
- SLC32A1 (solute carrier family 32 member 1)
- HLA-F (major histocompatibility complex, class I, F)
- SEC23IP (SEC23 interacting protein)
- GAD2 (glutamate decarboxylase 2)
- SH3GL2 (SH3 domain containing GRB2 like 2, endophilin A1)
- MYO6 (myosin VI)
- DBNL (drebrin like)
- HBEGF (heparin binding EGF like growth factor)
- CLTC (clathrin heavy chain)
- SREBF2 (sterol regulatory element binding transcription factor 2)
- FZD5 (frizzled class receptor 5)
- CD9 (CD9 molecule)
- HLA-DQB1 (major histocompatibility complex, class II, DQ beta 1)
- CD207 (CD207 molecule)
- SEC24C (SEC24 homolog C, COPII component)
- SEC31B (SEC31 homolog B, COPII component)
- USO1 (USO1 vesicle transport factor)
- RAB3A (RAB3A, member RAS oncogene family)
- VAMP3 (vesicle associated membrane protein 3)
- HLA-DRA (major histocompatibility complex, class II, DR alpha)
- RASSF9 (Ras association domain family member 9)
- WNT5A (Wnt family member 5A)
- HLA-DRB5 (major histocompatibility complex, class II, DR beta 5)
- AP2B1 (adaptor related protein complex 2 subunit beta 1)
- SLC18A1 (solute carrier family 18 member A1)
- HLA-DRB4 (major histocompatibility complex, class II, DR beta 4)
- B2M (beta-2-microglobulin)
- SEC24D (SEC24 homolog D, COPII component)
- SAR1B (secretion associated Ras related GTPase 1B)
- SEC13 (SEC13 homolog, nuclear pore and COPII component)
- SEC24B (SEC24 homolog B, COPII component)
- SLC18A2 (solute carrier family 18 member A2)
- SLC17A7 (solute carrier family 17 member 7)
- TMED2 (transmembrane p24 trafficking protein 2)
- SCAP (SREBF chaperone)
- AP1B1 (adaptor related protein complex 1 subunit beta 1)
- FCGR1A (Fc gamma receptor Ia)
- VAMP2 (vesicle associated membrane protein 2)
- SYT1 (synaptotagmin 1)
- SEC24A (SEC24 homolog A, COPII component)
- DAB2 (DAB adaptor protein 2)
- VTI1B (vesicle transport through interaction with t-SNAREs 1B)
